GDC-0623
Homo sapiens, DGIdb

Targets (4):
- MAP2K1 (mitogen-activated protein kinase kinase 1): inhibitor; GuideToPharmacology, MyCancerGenome
- MAP2K2 (mitogen-activated protein kinase kinase 2): inhibitor; MyCancerGenome
- MAP2K7 (mitogen-activated protein kinase kinase 7): TTD
- NRAS (NRAS proto-oncogene, GTPase): JAX-CKB
